Gene list: Autosomal recessive optic atrophy, OPA7 type ORPHA:227976
Species: Homo sapiens
Database: Enrichr library Orphanet Augmented 2021
Set type: genes associated with a disease
Resource: http://www.orphadata.org/

Genes (101):
GLRX2 UCHL3 TXNDC9 MAIP1 NDUFA12 TRIAP1 SEC61G TPRKB TEX30 DPM1 TIMM9 MRPL14 TIMM23 POLR2K MRPL15 MCTS1 MRPL36 PSMB1 HIKESHI COX7A2 MRPL1 GPN1 TMEM126B PSMC2 OSTC
MRPL13 ATP5PB TOMM5 TMEM126A TOMM22 BNIP1 DPY30 RBIS SMIM20 TIMM10 MTERF3 COA6 MRPL51 HINT1 MRPL33 SS18L2 NDUFV2 PDCD5 PSMG2 MRPS28 SDHB MRPL21 METTL5 UQCC4 SNRPE
TIMM17A MRPS35 GPN3 MRPL27 CHCHD1 PSMA3 GRPEL1 COX16 PSMA1 MMADHC TAF9 SMIM26 TIMM8B OXSM MRPL40 TXNDC17 AIMP1 PSMA4 TRMT10C DRG1 MRPS18C MRPL39 PSMA2 RPL26L1 RPF1
MRPL47 NDUFB6 HCCS NDUFB3 ATP5PO MRPL32 ATP5MK POMP TFB2M AK6 KGD4 NDUFAF2 PSMA5 MRPL58 TOMM6 PLGRKT NDUFAB1 PARL SF3B6 COMMD8 SNRPB2 CWC15 MRPL18 SNRPG ALG5
MRPL16
